Organism: Homo sapiens
Source: Harmonizome dataset GO Biological Process Annotations 2025
Set type: biological process
Association: gene-biological process associations from curated gene annotations
Measurement: association by literature curation

Genes (33):
P2RX7, CNGB1, CHRNB3, ASIC3, CHRNA1, SCN3A, YWHAH, CHRNG, CHRNA4, CHRNA2, SLC6A4, CHRNB1, P2RX4, ABL1, ATP5IF1, BEST2, SCN2B, CHRNE, CDKN2A, CHRNB4, KCNH2, CHRND, SCN11A, CHRNB2, CHRNA6,
CAV1, SCN1B, SCN5A, CHRNA3, CHRNA5, SCN1A, SCN3B, SCN10A

Gene list: membrane depolarization
The process in which membrane potential changes in the depolarizing direction from the resting potential, usually from negative to positive. For example, the initial depolarization during the rising phase of an action potential is in the direction from the negative resting potential towards the positive membrane potential that will be the peak of the action potential. (Gene Ontology, GO_0051899)
Link: http://amigo.geneontology.org/amigo/term/GO:0051899
